multiple congenital anomalies-hypotonia-seizures syndrome 3
Drosophila melanogaster, Alliance of Genome Resources disease annotations

A multiple congenital anomalies-hypotonia-seizures syndrome that is characterized by neonatal hypotonia, lack of psychomotor development, seizures, dysmorphic features, and variable congenital anomalies involving the cardiac, urinary, and gastrointestinal systems and that has material basis in homozygous or compound heterozygous mutation in the PIGT gene on chromosome 20q13.

Identifier: DOID:0080140
Synonyms: GLYCOSYLPHOSPHATIDYLINOSITOL BIOSYNTHESIS DEFECT 7; GPIBD7; Light Fixation Seizure Syndrome; MCAHS3; M Syndrome
Parent terms: is a autosomal recessive disease; is a multiple congenital anomalies-hypotonia-seizures syndrome; is a retinitis pigmentosa; is a intellectual disability; is a Glycosylphosphatidylinositol Deficiency; is a Multiple Abnormalities
Evidence codes: IEA electronic annotation

Associated genes (1):
- PIG-T (Phosphatidylinositol glycan anchor biosynthesis class T): implicated via orthology, IEA based on PIGT (Hsa)
